# base-excision repair

Organism: Macaca mulatta
Source: Gene Ontology annotations
Aspect: biological process
Evidence codes: IBA biological aspect of ancestor; IEA electronic annotation; ISS sequence or structural similarity

In base excision repair, an altered base is removed by a DNA glycosylase enzyme, followed by excision of the resulting sugar phosphate. The small gap left in the DNA helix is filled in by the sequential action of DNA polymerase and DNA ligase.

Genes annotated directly (3):
- HMGA2 (high mobility group AT-hook 2): involved in, ISS
- POLB (DNA polymerase beta): involved in, IEA; IBA
- XRCC1 (X-ray repair cross complementing 1): involved in, IEA; IBA

Genes annotated directly: involved in, IBA; IEA (8):
- MUTYH (mutY DNA glycosylase)
- HUWE1 (HECT, UBA and WWE domain containing E3 ubiquitin protein ligase 1)
- MPG (N-methylpurine DNA glycosylase)
- APEX1 (apurinic/apyrimidinic endodeoxyribonuclease 1)
- NEIL1 (nei like DNA glycosylase 1)
- SMUG1 (single-strand-selective monofunctional uracil-DNA glycosylase 1)
- RPA3 (replication protein A3)
- NEIL3 (nei like DNA glycosylase 3)

Genes annotated directly: involved in, IEA (18):
- LIG3 (DNA ligase 3)
- SLC25A16 (solute carrier family 25 member 16)
- WRN (WRN RecQ like helicase)
- LIG4 (DNA ligase 4)
- USP47 (ubiquitin specific peptidase 47)
- RPS3 (ribosomal protein S3)
- POLQ (DNA polymerase theta)
- UNG (uracil DNA glycosylase)
- NEIL2 (nei like DNA glycosylase 2)
- FEN1 (flap structure-specific endonuclease 1)
- ERCC6 (ERCC excision repair 6, chromatin remodeling factor)
- XRCC4 (X-ray repair cross complementing 4)
- TDG (thymine DNA glycosylase)
- POLG (DNA polymerase gamma, catalytic subunit)
- OGG1 (8-oxoguanine DNA glycosylase)
- LIG1 (DNA ligase 1)
- NTHL1 (nth like DNA glycosylase 1)
- RPA2 (replication protein A2)

Genes annotated directly: involved in, IBA (6):
- A0A5F7ZTT7
- APEX2 (apurinic/apyrimidinic endodeoxyribonuclease 2)
- F7DM39
- PNKP (polynucleotide kinase 3'-phosphatase)
- XNDC1 (XRCC1 N-terminal domain containing 1)
- XPA (XPA, DNA damage recognition and repair factor)

Further genes annotated to more specific terms (3):
POLL POLE LOC719262

Identifier: GO:0006284
Synonyms: BER
Parent terms: is a DNA repair
Child terms with annotated genes: base-excision repair, AP site formation (4); base-excision repair, gap-filling (3); telomere maintenance via base-excision repair (1)
